# Retinal Detachment

Organism: Homo sapiens
Source: DisGeNET, all sources
Class: Disease or Syndrome

Score 0.3 or more (12):
PRKCQ, AIFM1, COL2A1, COL18A1, APAF1, FAS, CASP3, CASP9, HP, IFNA2, CRB1, CPAMD8

Score 0.1 to 0.3 (78):
BNIP3 TNF CASP8 EPO EPOR FGFR1 JAK2 NTRK1 MAP1LC3A KIF11 CAPN5 COL1A1 FBN1 NDP PAX6 FZD4 CBS COL4A1 COL5A1 COL5A2 COL9A1 COL9A2 COL9A3 COL11A1 CYP1B1
DAG1 FKTN FLII GNA11 GNAQ HLA-A LRP2 LRP5 LTBP2 MYOC NHS PLOD1 PTEN RHO TEK VHL BEST1 XRCC4 BAP1 IKBKG LARGE1 RXYLT1 YAP1 DEAF1 POMT1
RAI1 B4GAT1 PRSS23 PRDM5 IQSEC2 SF3B1 PTPN22 GMPPB POMT2 BCOR POMGNT1 TENM3 CYSLTR2 XYLT2 ALG12 FKRP ZNF408 POMK ZNF469 LOXL3 POMGNT2 TUBGCP6 ADAMTSL1 CHST14 B3GALNT2
ARL6IP6 NSMCE2 CRPPA

Score below 0.1, mostly text-mined (58):
- VEGFA (vascular endothelial growth factor A)
- GFAP (glial fibrillary acidic protein)
- ALOX5AP (arachidonate 5-lipoxygenase activating protein)
- FN1 (fibronectin 1)
- MYP2 (myopia 2 (high grade, autosomal dominant))
- PVR (PVR cell adhesion molecule)
- TGFB2 (transforming growth factor beta 2)
- TP53 (tumor protein p53)
- MIR148A (microRNA 148a)
- XIAP (X-linked inhibitor of apoptosis)
- C9 (complement C9)
- CD34 (CD34 molecule)
- CHM (CHM Rab escort protein)
- CCN2 (cellular communication network factor 2)
- CFD (complement factor D)
- EDN1 (endothelin 1)
- FBLN2 (fibulin 2)
- MTOR (mechanistic target of rapamycin kinase)
- GCH1 (GTP cyclohydrolase 1)
- GH1 (growth hormone 1)
- CXCL1 (C-X-C motif chemokine ligand 1)
- HLA-C (major histocompatibility complex, class I, C)
- HMGB1 (high mobility group box 1)
- IL1B (interleukin 1 beta)
- IL6 (interleukin 6)
- IL6ST (interleukin 6 cytokine family signal transducer)
- LTA (lymphotoxin alpha)
- MDM2 (MDM2 proto-oncogene)
- NR3C2 (nuclear receptor subfamily 3 group C member 2)
- MMP2 (matrix metallopeptidase 2)
- NGF (nerve growth factor)
- GNE (glucosamine (UDP-N-acetyl)-2-epimerase/N-acetylmannosamine kinase)
- NPY1R (neuropeptide Y receptor Y1)
- SERPINF1 (serpin family F member 1)
- PLXNA2 (plexin A2)
- POU5F1 (POU class 5 homeobox 1)
- MAP2K7 (mitogen-activated protein kinase kinase 7)
- OPN1LW (opsin 1, long wave sensitive)
- RPE (ribulose-5-phosphate-3-epimerase)
- RS1 (retinoschisin 1)
- CCL2 (C-C motif chemokine ligand 2)
- CXCL12 (C-X-C motif chemokine ligand 12)
- TYR (tyrosinase)
- BECN1 (beclin 1)
- TNFSF10 (TNF superfamily member 10)
- PKD2L1 (polycystin 2 like 1, transient receptor potential cation channel)
- LRPPRC (leucine rich pentatricopeptide repeat containing)
- EIF1 (eukaryotic translation initiation factor 1)
- NES (nestin)
- SLCO4A1 (solute carrier organic anion transporter family member 4A1)
- TRPV4 (transient receptor potential cation channel subfamily V member 4)
- SRR (serine racemase)
- P2RY12 (purinergic receptor P2Y12)
- MAP1LC3B (microtubule associated protein 1 light chain 3 beta)
- IL33 (interleukin 33)
- MYP10 (myopia 10)
- POU5F1P3 (POU class 5 homeobox 1 pseudogene 3)
- POU5F1P4 (POU class 5 homeobox 1 pseudogene 4)

UMLS: C0035305
